Organism: Homo sapiens
Source: Human Phenotype Ontology gene annotations

Genes with this phenotype in their diseases (3):
- RIPK4 (receptor interacting serine/threonine kinase 4): Bartsocas-Papas syndrome 1 (OMIM:263650, 1/1)
- WNT3 (Wnt family member 3): tetraamelia syndrome 1 (OMIM:273395, 1/1)
- CDH11 (cadherin 11): Branchioskeletogenital syndrome (ORPHA:1299, very rare)

Phenotype: Absent external genitalia
Lack of external genitalia in a male or female individual.
Identifier: HP:0000042
Parent terms: is a Abnormal external genitalia morphology
